Organism: Xenopus tropicalis
Source: Alliance of Genome Resources disease annotations
Evidence codes: IEA electronic annotation

Associated genes (1):
- cdh3 (cadherin 3): implicated via orthology, IEA based on CDH3 (Hsa)

Disease: ectodermal dysplasia, ectrodactyly, and macular dystrophy syndrome
An ectodermal dysplasia characterized by ectodermal dysplasia, ectrodactyly, and macular dystrophy that has material basis in homozygous or compound heterozygous mutation in the CDH3 gene on chromosome 16q22.1.
Identifier: DOID:0111649
Synonyms: ectodermal dysplasia, ectrodactyly, and macular dystrophy; ectodermal dysplasia-ectrodactyly-macular dystrophy; ectodermal dysplasia-ectrodactyly-macular dystrophy syndrome; EEMS; EEM Syndrome
Parent terms: is a autosomal recessive disease; is a ectodermal dysplasia; is a macular degeneration; is a Congenital Hand Deformities
